Gene set: Ichthyosis-hypotrichosis syndrome ORPHA:91132
Species: Homo sapiens
Database: Enrichr library Orphanet Augmented 2021
Set type: genes associated with a disease
Resource: http://www.orphadata.org/

Genes (101):
AGR2 ALDH3B2 ANKRD22 ANO9 AP1M2 ARHGAP27 ARHGEF5 ASCL2 ATP2C2 B3GNT3 BICDL2 BLNK BSPRY C1orf116 C1orf210 CAPN13 CBLC CDC42BPG CDC50B CDH1 CEACAM6 CEBPA CLDN23 CLDN3 CLDN4
CLDN7 CNKSR1 CRB3 CRYBG2 CTSH CXCL16 DENND1C DSC2 EHF ELF3 ELMO3 EPCAM EPHA1 EPS8L1 ESRP1 ESRP2 EVPL F11R FBP1 FXYD3 GALNT3 GRB7 GRHL2 IL1RN ILDR1
IRF6 JUP KCNQ1 KDF1 KRTCAP3 LAD1 LARGE2 LCN2 LLGL2 LSR MAPK13 MPZL2 NECTIN4 OVOL1 OVOL2 P2RY2 PLEKHG6 PROM2 PRR15L PRRG2 PRRG4 PRSS22 PRSS8 PTK6 PTPN6
RAB11FIP1 RAB25 RBBP8NL RBM47 S100A14 SACK1H SCNN1A SLC37A1 SLPI SPINT1 SPINT2 ST14 STXBP2 SYK SYTL1 TACSTD2 TJP3 TMC4 TMEM125 TMEM45B TMPRSS13 TMPRSS2 UNC93B1 VAMP8 ZG16B
ZMYND15
